Organism: Homo sapiens
Source: Harmonizome dataset GO Biological Process Annotations 2023
Set type: biological process
Association: gene-biological process associations from curated gene annotations
Measurement: association by literature curation

Genes (10):
- ADCY1 (adenylate cyclase 1)
- ADCY10 (adenylate cyclase 10)
- ADCY2 (adenylate cyclase 2)
- ADCY3 (adenylate cyclase 3)
- ADCY4 (adenylate cyclase 4)
- ADCY5 (adenylate cyclase 5)
- ADCY6 (adenylate cyclase 6)
- ADCY7 (adenylate cyclase 7)
- ADCY8 (adenylate cyclase 8)
- ADCY9 (adenylate cyclase 9)

Set: cAMP biosynthetic process
The chemical reactions and pathways resulting in the formation of the nucleotide cAMP (cyclic AMP, adenosine 3',5'-cyclophosphate). (Gene Ontology, GO_0006171)
Link: http://amigo.geneontology.org/amigo/term/GO_0006171
